muscle tendon junction
Sus scrofa, Gene Ontology annotations

A cell-substrate junction found at the terminal anchorage site of skeletal muscle cells to tendons.

Identifier: GO:0005927
Synonyms: myotendinous junction
Parent terms: is a cell-substrate junction
Aspect: cellular component
Evidence codes: IBA biological aspect of ancestor; IEA electronic annotation

Genes annotated directly (4):
- CIB2 (calcium and integrin binding family member 2): located in, IEA
- HMCN1 (hemicentin 1): located in, IEA
- NRAP (nebulin related anchoring protein): located in, IEA
- SMPX (small muscle protein X-linked): is active in, IBA | located in, IEA
